Transcription factor: ZNF385D (zinc finger protein 385D)
Species: Homo sapiens
Database: ChEA3 tissue library, adipose
Content: genes co-expressed with the factor in samples of this tissue

Co-expressed genes (300):
RYR3, DGKH, SFMBT2, CHRNA7, SPATA6, ZNF44, ZNF792, CBL, TPM3P9, SFXN2, ZCCHC8, RGPD8, LINC02210, DUOX1, CREB5, RAB11FIP1P1, CEP89, EEIG2, MACROD2, TRIML2, RABGAP1L, ZNF419, RP11-402K9.1, A2ML1, RASSF9,
ZNF566, ZNF766, CHST6, FRY, GCOM1, TESPA1, CRACR2A, PAAF1, TNRC18P1, DMC1, WIPF2, UBR2, ZNF471, MCM8, SETDB2, CCDC152, MRTFB, NPIPB4, ZNF844, MCOLN3, HFM1, ZFP30, MCTP1, TAB3, PTGDR,
BMPR1A, PER2, RP11-452N17.1, ZNF280D, SENP7, HECTD2, CYP4F11, RLIMP2, SHISA7, NME7, EFHC2, CHST15, BOD1L1, RP11-176H8.3, GFRA1, CTC-338M12.13, HEY2, ZNF253, RP1-159M24.1, RP11-386M24.4, RPL37P23, RPL14P3, RNF144B, RP11-244J10.1, MTMR3,
KDM3A, PPDPFL, AC006014.8, DPF1, LRRC37A16P, NEURL1, RALGAPA2, TIPIN, ANKRD12, THADA, DOCK4, SMG1, WDR20, MDM4, AGO3, CEACAM3, DPY19L1P2, SIX3, NEDD8-MDP1, CERS5, KAT6A, FAM124A, RP11-475C16.1, SYNE2, TMCC3,
POU2F1, GABPB1, DPPA4, ARHGAP26, JMJD1C, RP11-73B2.6, CFLAR, KMT5B, PIPSL, HSP90AB3P, LPP, FRMD3, ABC13-48559800H2.1, TTC39A, MTSS1, CH507-9B2.9, RAB22A, KLHL4, CFHR1, TSHZ2, ZNF382, NHSL2, ZNF71, RLF, GOLGB1,
GAB1, FTH1P20, ATXN7, BMPR2, LYST, ZFP2, STARD9, ODF2L, NFAT5, UTRN, CD93, DOCK9, SHROOM4, SON, BAZ2B, SLFN12L, EEF1AKMT3, TLL1, PREX2, NRBF2P3, LRCH3, HERC2P4, DNM3, KMT2E, CRYBG3,
HLA-DQA1, NOL8, RNF152, RCOR3, RUBCN, RAB3C, ZNF207, TMEM17, HERC2P9, ATAD3C, INPP4B, PRRC2C, REL, CFAP69, BATF2, UBN2, EBF1, NFIB, LCOR, ZNF430, RNF115, ZNF318, FGD4, ELK4, ADCY10P1,
USP16, CSPP1, RP13-104F24.3, FILIP1, MPV17L, FRYL, THEM4, DNAJC18, ARHGEF12, PCM1, GUCY1A2, NUP153, EFNA5, CAPS2, KDM7A, NCOA2, ARHGAP21, TCF4, AFF1, THSD7A, WNK1, SYNE3, FBXW2, DNM1, ANGPT2,
B4GALNT2, GS1-114I9.3, AP002962.1, INO80D, CREBBP, ASTE1, ACVR2B, ARIH1, ZNF141, NR5A2, CNTNAP3, ARID1B, ZSCAN30, KMT2C, NOL9, RUNX1T1, ZNF273, NIPBL, KMT2A, PEAK1, FLT1, RP11-147I3.1, FAM241A, KLHL3, TACR1,
HYCC2, ANKRD36B, TTBK2, C1orf21, ELF2, TNRC6C, ZNF345, DDX18, HIPK3, NFIA, FGF13, ZNF791, CTCFL, SIRT5, RPS23P8, XRN1, NFATC2, HTN1, RP11-484L7.2, RIF1, KCNC4, BRWD3, LETM2, CCDC14, ABI2,
CLASP2, TACC2, FCRL5, TACC1, TBC1D5, MICU3, ARID2, BDP1, DMD, ARHGAP15, TLK2, ZFC3H1, XRCC2, ABLIM1, TRDMT1, HIVEP1, ABCC9, GPR83, TBC1D10C, PKP4, WDFY2, POLR2J4, CRNKL1, TRMT9B, HOOK3,
GSTO2, USP31, SHISA9, FNIP2, RPS6KA5, RBM28, WDPCP, CCDC30, ANKEF1, LRRC8C, TMOD2, U2SURP, BRD10, TNRC6B, SLK, N4BP2L2, ARID4A, PLEKHA5, EFHC1, PLCXD3, INO80C, KALRN, NKTR, OTUD4, EMP1
